Gene set: PMC10968029__F4
Species: Homo sapiens
Database: Harmonizome dataset PFOCR Pathway Figure Associations 2024
Description: Configuration of GRB2 in Protein Interaction and Signal Transduction (Pathway Figure Optical Character Recognition, )
Study: PMC10968029
Link: https://pfocr.wikipathways.org/figures/PMC10968029__F4.html
Set type: pathway
Association: protein-pathway associations extracted from figures in published literature
Measurement: association by literature curation

Genes (8):
GAB1 EGFR IRS1 PRR14 CBL GAB2 MTOR SRC
